Organism: Rattus norvegicus
Source: Gene Ontology annotations
Aspect: biological process
Evidence codes: IEA electronic annotation; ISO sequence orthology; ISS sequence or structural similarity

Genes annotated directly (2):
- Slc25a17 (solute carrier family 25 member 17): involved in, IEA
- Slc25a42 (solute carrier family 25, member 42): involved in, ISS; ISO

Further genes annotated to more specific terms (2):
- Dna2 (DNA replication helicase/nuclease 2)
- Slc25a16 (solute carrier family 25 member 16)

GO term: coenzyme A transmembrane transport
The process in which coenzyme A is transported across a membrane. Coenzyme A, 3'-phosphoadenosine-(5')diphospho(4')pantatheine, is an acyl carrier in many acylation and acyl-transfer reactions in which the intermediate is a thiol ester.
Identifier: GO:0035349
Synonyms: coenzyme A membrane transport
Parent terms: is a coenzyme A transport; is a purine-containing compound transmembrane transport
Child terms with annotated genes: mitochondrial coenzyme A transmembrane transport (3)
